Organism: Mus musculus
Source: miEAA, GO Annotations indirect mature

microRNAs (57):
mmu-let-7b-5p, mmu-miR-103-3p, mmu-miR-1192, mmu-miR-1194, mmu-miR-1199-5p, mmu-miR-124-3p, mmu-miR-1264-3p, mmu-miR-136-5p, mmu-miR-148a-3p, mmu-miR-155-5p, mmu-miR-15a-5p, mmu-miR-181a-5p, mmu-miR-185-5p, mmu-miR-190a-5p, mmu-miR-205-5p, mmu-miR-208a-5p, mmu-miR-223-3p, mmu-miR-26a-5p, mmu-miR-290a-5p, mmu-miR-292a-5p, mmu-miR-297a-5p, mmu-miR-3065-5p, mmu-miR-3073a-5p, mmu-miR-3087-3p, mmu-miR-3095-5p,
mmu-miR-324-3p, mmu-miR-329-3p, mmu-miR-340-5p, mmu-miR-342-3p, mmu-miR-3470b, mmu-miR-3473a, mmu-miR-34b-5p, mmu-miR-362-3p, mmu-miR-377-3p, mmu-miR-381-3p, mmu-miR-425-5p, mmu-miR-466d-5p, mmu-miR-466f, mmu-miR-466f-3p, mmu-miR-466i-3p, mmu-miR-466i-5p, mmu-miR-466k, mmu-miR-466l-3p, mmu-miR-466l-5p, mmu-miR-466m-3p, mmu-miR-466o-3p, mmu-miR-495-3p, mmu-miR-539-3p, mmu-miR-539-5p, mmu-miR-541-5p,
mmu-miR-669f-3p, mmu-miR-677-5p, mmu-miR-706, mmu-miR-741-3p, mmu-miR-873a-5p, mmu-miR-882, mmu-miR-9-5p

microRNA set: negative regulation of stress fiber assembly (GO:0051497)
